Organism: Homo sapiens
Source: MSigDB C2, Enrichment Map gene sets

Genes (9):
- ARHGAP5 (Rho GTPase activating protein 5)
- ARHGEF1 (Rho guanine nucleotide exchange factor 1)
- GNA13 (G protein subunit alpha 13)
- PKN1 (protein kinase N1)
- PLCB1 (phospholipase C beta 1)
- PRKCA (protein kinase C alpha)
- PRKCB (protein kinase C beta)
- ROCK1 (Rho associated coiled-coil containing protein kinase 1)
- sm-M20

Pathway: BIOCARTA_MYOSIN_PATHWAY
